Organism: Homo sapiens
Source: Probes & Drugs

Targets (9):
- KCNH2 (potassium voltage-gated channel subfamily H member 2): biochemical pActivity 4.53
- PDE4A (phosphodiesterase 4A): biochemical pActivity 5.25
- PDE4B (phosphodiesterase 4B): biochemical pActivity 5.25
- PDE4C (phosphodiesterase 4C): biochemical pActivity 5.25
- PDE4D (phosphodiesterase 4D): biochemical pActivity 5.25
- SSTR1 (somatostatin receptor 1): biochemical pActivity 5.88; cellular pActivity 5.24
- SSTR3 (somatostatin receptor 3): biochemical pActivity 9.22; cellular pActivity 8.8
- SSTR5 (somatostatin receptor 5): biochemical pActivity 5.82; cellular pActivity 5.03
- TACR2 (tachykinin receptor 2): biochemical pActivity 5.37

Compound: MK-1421
